# cut

Organism: Schizosaccharomyces pombe
Source: PomBase single-locus phenotype annotations

An inviable phenotype observed in the vegetative growth phase of the life cycle in which a cell undergoes septation despite abnormal mitotic nuclear division, such that the septum physically divides the nucleus into two parts, giving rise to inviable daughter cells.

Genes whose perturbation gives this phenotype (58):
- ase1 (antiparallel microtubule cross-linking factor Ase1): ase1delta (deletion, microscopy) PMID:15647375
- mad2 (mitotic spindle checkpoint protein Mad2): mad2delta (deletion, microscopy) PMID:15347659
- cbf11 (DNA-binding transcription factor, CBF1/Su(H)/LAG-1 family Cbf11): cbf11(DBM) (amino_acid_mutation, Not assayed or wild type, microscopy) PMID:38482739; cbf11delta (deletion, microscopy) PMID:38780300; cbf11delta (deletion, microscopy) PMID:39652606
- ump1 (proteasome maturation factor Ump1): ump1delta (deletion, microscopy) PMID:39473973
- rpa2 (DNA-directed RNA polymerase I core subunit Rpa2): rpa2-G1143D (amino_acid_mutation, Not assayed or wild type, microscopy) PMID:35783577
- rad17 (RFC-like checkpoint protein Rad17): rad17-d14 (amino_acid_mutation, Not assayed or wild type, microscopy) PMID:10683155
- mrc1 (claspin): mrc1delta (deletion, Western blot assay) PMID:26746798
- chk1 (protein kinase Chk1): chk1-S345A (amino_acid_mutation, Not assayed or wild type, microscopy) PMID:11553781; chk1delta (deletion, microscopy) PMID:28775153; chk1delta (deletion, microscopy) PMID:11715017; 1 more
- rna14 (cleavage and polyadenylation specificity factor complex subunit Rna14): rna14-A394E (amino_acid_mutation, Not assayed or wild type, microscopy) PMID:30076928
- rad24 (14-3-3 protein Rad24): rad24delta (deletion, microscopy) PMID:9832516
- hus1 (checkpoint clamp complex protein Hus1): hus1delta (deletion, microscopy) PMID:10648611; hus1delta (deletion, microscopy) PMID:15075270
- pic1 (INCENP-like protein Pic1): pic1delta (deletion, cell growth assay) PMID:16199877
- nup61 (nucleoporin Nup61): nup61delta (deletion, microscopy) PMID:15116432
- dfp1 (Hsk1-Dfp1 kinase complex regulatory subunit Dfp1): him1-delta177-222 (partial_amino_acid_deletion, Not assayed or wild type, microscopy) PMID:11402029; him1-delta154-222 (partial_amino_acid_deletion, Not assayed or wild type, microscopy) PMID:11402029; him1-3A (amino_acid_mutation, Not assayed or wild type, microscopy) PMID:10409743; 1 more
- rfc3 (DNA replication factor C complex subunit Rfc3): rfc3-1 (amino_acid_mutation, Not assayed or wild type, microscopy) PMID:10588638
- cut8 (nuclear proteasome tethering factor Cut8): cut8-563 (amino_acid_mutation, Not assayed or wild type, microscopy) PMID:38780300
- cds1 (replication checkpoint kinase cds1): cds1::ura4 (disruption, Null, microscopy) PMID:7723827; cds1-FHA (amino_acid_mutation, Not assayed or wild type, microscopy) PMID:14585996; cds1delta (deletion, microscopy) PMID:15347659; 2 more
- prp16 (ATP-dependent RNA helicase Prp16): prp16-F528S (amino_acid_mutation, Not assayed or wild type, microscopy) PMID:30810475
- ptp4 (phosphatidate cytidylyltransferase Ptp4): ptp4delta (deletion, microscopy) PMID:36695178
- cdc6 (DNA-directed DNA polymerase delta Cdc6): cdc6-ts3 (amino_acid_mutation, Not assayed or wild type, microscopy) PMID:9348105
- nup132 (nucleoporin, WD repeat Nup132): nup132delta (deletion, microscopy) PMID:15116432
- gtb1 (gamma-tubulin): gtb1-93 (amino_acid_mutation, Not assayed or wild type, cell growth assay) PMID:10749926
- rfc2 (DNA replication factor C complex subunit Rfc2): rfc2delta (deletion, microscopy) PMID:9862966
- crb2 (DNA repair protein): crb2deltaC1-607 (partial_amino_acid_deletion, Overexpression, microscopy) PMID:14739927; crb2deltaC (partial_amino_acid_deletion, Not assayed or wild type, microscopy) PMID:14739927; crb2delta (deletion, microscopy) PMID:9928931
- mcm4 (MCM DNA helicase complex subunit Mcm4): mcm4-tstd (fusion_or_chimera, Not assayed or wild type, microscopy) PMID:32341083
- cut12 (protein Cut12): cut12-2 (unknown, Not assayed or wild type, microscopy) PMID:9531532
- kap113 (karyopherin/importin beta family nuclear import signal receptor Kap113): kap113delta (deletion, microscopy) PMID:15116432
- hsk1 (Dbf4(Dfp1)-dependent protein kinase Hsk1): hsk1::ura4+ (disruption, Not assayed or wild type, microscopy) PMID:7621824
- rad1 (checkpoint clamp complex protein Rad1): rad1-1 (unknown, Not assayed or wild type, microscopy) PMID:7723827; rad1delta (deletion, microscopy) PMID:12135745
- hpz1 (zf-PARP type zinc finger protein Hpz1, implicated in DNA repair): hpz1delta (deletion, microscopy) PMID:22970243
- nuc2 (anaphase-promoting complex TPR lobe subcomplex subunit Apc3): nuc2-663 (amino_acid_mutation, Not assayed or wild type, microscopy) PMID:3283148
- smc6 (Smc5-6 complex SMC P-loop ATPase subunit Smc6): smc6-X (amino_acid_mutation, Not assayed or wild type, microscopy) PMID:38780300
- bub1 (protein kinase Bub1): bub1delta (deletion, microscopy) PMID:9864354
- rad9 (checkpoint clamp complex protein Rad9): rad9delta (deletion, microscopy) PMID:11058134; rad9-S4 (amino_acid_mutation, Not assayed or wild type, microscopy) PMID:11058134
- mga2 (IPT/TIG ankyrin repeat-containing transcription regulator): mga2delta (deletion, microscopy) PMID:39652606
- cut4 (anaphase-promoting complex platform subcomplex scaffold subunit Apc1): cut4-533 (unknown, Not assayed or wild type, microscopy) PMID:38780300
- rqh1 (RecQ type DNA helicase Rqh1): rqh1delta (deletion, microscopy) PMID:10835372
- pch1 (P-TEFB-associated cyclin T Pch1): pch1delta (deletion, microscopy) PMID:9115279
- orc2 (origin recognition complex subunit Orc2): orc2delta (deletion, microscopy) PMID:8552194
- cdc2 (cyclin-dependent protein kinase Cdk1/Cdc2): cdc2-3w (amino_acid_mutation, Not assayed or wild type, microscopy) PMID:7723827; cdc2-3w (amino_acid_mutation, Not assayed or wild type, microscopy) PMID:9560390
- ark1 (aurora kinase): ark1delta (deletion, microscopy) PMID:11861551
- psm3 (cohesin subunit Psm3): psm3-304 (unknown, Not assayed or wild type, microscopy) PMID:38780300
- ssb1 (DNA replication factor A subunit Ssb1): ssb1-R339H (amino_acid_mutation, Not assayed or wild type, microscopy) PMID:9111307
- liz1 (plasma membrane pantothenate transmembrane transporter Liz1): liz1- (unknown, Not assayed or wild type, microscopy) PMID:9950674; liz1delta (deletion, microscopy) PMID:15075270
- nse3 (Smc5-6 complex non-SMC MAGE family subunit Nse3): nse3-R254E (amino_acid_mutation, Not assayed or wild type, microscopy) PMID:38780300
- rad4 (BRCT domain protein Rad4): rad4-116 (amino_acid_mutation, Not assayed or wild type, microscopy) PMID:9268024; cut5-T401 (amino_acid_mutation, Not assayed or wild type, microscopy) PMID:7957098
- rad3 (ATR checkpoint kinase Rad3): rad3delta (deletion, microscopy) PMID:17189249; rad3delta (deletion, microscopy) PMID:28775153; rad3delta (deletion, microscopy) PMID:11715017; 2 more
- cut3 (condensin complex SMC subunit Smc4): cut3-477 (amino_acid_mutation, Not assayed or wild type, microscopy) PMID:38780300
- tel2 (TTT co-chaperone complex LRR repeat subunit Tel2): tel2-C307Y (amino_acid_mutation, Not assayed or wild type, microscopy) PMID:31332096
- alp21 (tubulin-specific chaperone cofactor E): alp21delta (deletion, microscopy) PMID:10341216
- mep33 (translation machinery associated protein Mep33): mep33delta (deletion, microscopy) PMID:15116432
- wdr70 (WD repeat-containing protein): wdr70delta (deletion, microscopy) PMID:27098497
- nup40 (nucleoporin Nup40): nup40delta (deletion, microscopy) PMID:15116432
- bir1 (survivin Bir1): bir1-46 (amino_acid_mutation, Not assayed or wild type, cell growth assay) PMID:16199877
- mph1 (dual-specificity protein kinase Mph1): mph1delta (deletion, cell growth assay) PMID:9601094
- pka1 (cAMP-dependent protein kinase catalytic subunit Pka1): pka1delta (deletion, microscopy) PMID:30973898
- cut11 (spindle pole body docking protein Cut11): cut11delta (deletion, microscopy) PMID:9763447; cut11-2 (amino_acid_mutation, Not assayed or wild type, microscopy) PMID:9763447
- psf2 (GINS complex subunit Psf2): psf2delta (deletion, microscopy) PMID:16199877

Further genes annotated to more specific terms (96):
alp1 alp13 alp14 alp4 alp6 alp7 bqt4 byr4 cbf12 cdc10 cdc18 cdc20 cdc22 cdc25 cdc31 cdc48 cdt1 cdt2 cid12 cnd2 ctr4 cut1 cut14 cut15 cut2
cut20 cut23 cut6 cut7 cut9 cwf15 dam1 ddb1 did4 dim1 drc1 efr3 ers1 eso1 fas2 hcn1 hrp1 hus5 int6 lem2 mcl1 mde4 mik1 mis4 msd1
nbl1 nbs1 nda3 nrm1 nse1 nse2 nse5 nse6 nuf2 nur1 orc1 orc4 orc5 pab1 par1 pcn1 pds5 pfs2 pkl1 plb1 plo1 pmt3 pof3 pol1 ppc89
prp2 rad21 rad26 rad31 rad50 rad60 skp1 sld3 spc34 spp1 spp2 ssb3 swi1 top2 top3 ubc11 ubc4 ubr1 utp16 vps24 zfs1

Identifier: FYPO:0000229
Synonyms: cut during vegetative growth; septation following abnormal nuclear division
Parent terms: is a abnormal mitotic sister chromatid segregation; is a inviable vegetative cell; is a premature septum assembly
Child terms with annotated genes: cut following normal mitotic chromosome condensation (10); cut with abnormal chromosome segregation (125); cut following normal mitosis (1); cut with septum between unequally sized nuclei (2)
